# MP:0000938 motor neuron degeneration

Organism: Mus musculus
Source: Enrichr library MGI Mammalian Phenotype 2017
Set type: genes associated with a phenotype

Genes (30):
Atcay Dync1h1 Tbce Sox10 Uchl1 Atp8a2 Mapt Cln8 Sacs Gigyf2 Apaf1 Dctn1 Gdap1 Zfyve26 Vegfa Col25a1 Vcp Scyl1 Ighmbp2 Sod1 Eef1a2 Clp1 Zfp106 Gphn Ar
Sox2 Ctf1 Bcl2 Cntf Ltn1
